# EDS1 disease-resistance complex

Organism: Arabidopsis thaliana
Source: Gene Ontology annotations
Aspect: cellular component
Evidence codes: IDA direct assay; NAS non-traceable author statement

A plant complex involved in basal disease resistance and resistance (R) gene-mediated effector triggered immunity (ETI). Regulates accumulation of the hormone salicylic acid (SA) which is a necessary component of systemic immunity. Involved in responds to bacteria, viruses and oomycetes.

Genes annotated directly (4):
- AT3G48080 (alpha/beta-Hydrolases superfamily protein): part of, NAS PMID:22072959
- EDS1 (alpha/beta-Hydrolases superfamily protein): part of, IDA PMID:11574472; IDA PMID:16040633; NAS PMID:22072959
- PAD4 (alpha/beta-Hydrolases superfamily protein): part of, IDA PMID:11574472; NAS PMID:22072959
- SAG101 (senescence-associated gene 101): part of, IDA PMID:16040633; NAS PMID:22072959

Identifier: GO:0106093
Parent terms: is a protein-containing complex
